Organism: Mus musculus
Source: Mouse Genome Informatics, Mammalian Phenotype annotations of single-gene genotypes

Genes whose perturbation gives this phenotype (5):
- Cc2d2a (coiled-coil and C2 domain containing 2A): Cc2d2a<tm1Asw>/Cc2d2a<tm1Asw> PMID:24947469
- Scgb3a1 (secretoglobin, family 3A, member 1): Scgb3a1<tm1.1Shk>/Scgb3a1<tm1.1Shk> PMID:30768367
- Cby1 (chibby family member 1, beta catenin antagonist): Cby1<tm1Ktkm>/Cby1<tm1Ktkm> PMID:19364920
- Wfdc2 (WAP four-disulfide core domain 2): Wfdc2<tm1.1Ohbo>/Wfdc2<tm1.1Ohbo> PMID:31562139
- Scgb3a2 (secretoglobin, family 3A, member 2): Scgb3a2<tm1.1Shk>/Scgb3a2<tm1.1Shk> PMID:30768367

Further genes annotated to more specific terms (2):
Foxj1, Gmnc

Phenotype: decreased respiratory motile cilia number
reduced number of the multiple epithelial tiny, motile hair-like projections, which have a variable arrangement of axonemal microtubules, contains molecular motors, and beat with a characteristic whip-like pattern that promote transport of fluids and other cells across the epithelium of the respiratory tract
Identifier: MP:0011053
Synonyms: decreased airway cilia number; decreased airway cilium number; decreased respiratory cilia number; decreased respiratory cilium number; decreased respiratory tract cilia number; decreased respiratory tract cilium number
Parent terms: is a abnormal respiratory motile cilium number
Child terms with annotated genes: absent respiratory motile cilia (2)
